Organism: Homo sapiens
Source: Enrichr library PFOCR Pathways 2023
Set type: genes read from a pathway figure of a published paper
Resource: https://pfocr.wikipathways.org/

Genes (35):
- CCL11 (C-C motif chemokine ligand 11)
- CCL13 (C-C motif chemokine ligand 13)
- CCL14 (C-C motif chemokine ligand 14)
- CCL15 (C-C motif chemokine ligand 15)
- CCL16 (C-C motif chemokine ligand 16)
- CCL2 (C-C motif chemokine ligand 2)
- CCL23 (C-C motif chemokine ligand 23)
- CCL24 (C-C motif chemokine ligand 24)
- CCL26 (C-C motif chemokine ligand 26)
- CCL3 (C-C motif chemokine ligand 3)
- CCL4 (C-C motif chemokine ligand 4)
- CCL7 (C-C motif chemokine ligand 7)
- CCL8 (C-C motif chemokine ligand 8)
- CCR1 (C-C motif chemokine receptor 1)
- CCR3 (C-C motif chemokine receptor 3)
- CSF1 (colony stimulating factor 1)
- CSF1R (colony stimulating factor 1 receptor)
- EGF (epidermal growth factor)
- EGFR (epidermal growth factor receptor)
- FLT1 (fms related receptor tyrosine kinase 1)
- FLT3 (fms related receptor tyrosine kinase 3)
- FLT3LG (fms related receptor tyrosine kinase 3 ligand)
- FLT4 (fms related receptor tyrosine kinase 4)
- HGF (hepatocyte growth factor)
- KDR (kinase insert domain receptor)
- KIT (KIT proto-oncogene, receptor tyrosine kinase)
- KITLG (KIT ligand)
- MET (MET proto-oncogene, receptor tyrosine kinase)
- PDGFA (platelet derived growth factor subunit A)
- PDGFB (platelet derived growth factor subunit B)
- PDGFC (platelet derived growth factor C)
- PDGFD (platelet derived growth factor D)
- PDGFRA (platelet derived growth factor receptor alpha)
- VEGFA (vascular endothelial growth factor A)
- VEGFB (vascular endothelial growth factor B)

Set: PMC5228376 F3
Study: PMC5228376
